Organism: Mus musculus
Source: MSigDB 2026.2.Mm, Mammalian Phenotype Ontology

Members (5):
- Met (met proto-oncogene, receptor tyrosine kinase)
- Pax3 (paired box 3)
- Cacna1s (calcium channel, voltage-dependent, L type, alpha 1S subunit)
- Mylpf (myosin light chain, phosphorylatable, fast skeletal muscle)
- Prrc2b (proline-rich coiled-coil 2B)

Gene list: MP_ABSENT_SKELETAL_MUSCLE
absence of any of the striated muscle fibers connected at either or both extremities with the bony framework of the body
Exact source: MP:0004846
